regulation of cytokinesis (GO:0032465)
Caenorhabditis elegans, WormEnrichr library GO Biological Process AutoRIF Predicted zscore

Set type: genes predicted for the term from their co-expression with genes already linked to it

Genes (200):
mut-7, sgo-1, lotr-1, npp-7, cdt-2, hcp-1, pola-1, chin-1, pie-1, snpc-1.2, puf-3, puf-6, meg-2, F19B10.5, icp-1, W06B4.1, efa-6, brf-1, C50E3.5, C32D5.10, C16C8.12, pup-2, mel-28, Y43E12A.3, cye-1,
sas-1, memi-1, ect-2, oops-1, sup-17, msh-6, gld-3, mes-4, lin-54, lex-1, puf-11, rme-2, tpxl-1, haps-1, egg-3, let-99, pole-1, nemp-1, smc-4, zwl-1, scc-1, abi-1, unc-71, rmh-1, tres-1,
unc-59, T24D1.2, tbc-20, ztf-20, psf-3, cpg-1, meg-4, memi-3, swsn-7, mex-5, picc-1, pig-1, citk-2, scc-3, tbc-2, lin-36, sep-1, puf-5, ing-3, ced-9, inx-22, orc-1, hsr-9, C08F8.3, npp-3,
F23D12.2, athp-1, lat-1, mcm-10, wdr-5.3, F56C9.6, mex-1, klp-19, C27D9.1, rga-3, tcab-1, plk-1, mip-1, trcs-2, ced-2, glp-1, zyg-9, dna-2, tdpt-1, T24D1.3, meg-1, gyg-2, cbd-1, rad-51, oma-2,
hpo-40, gla-3, npp-14, D1044.6, gsox-1, ergo-1, usip-1, Y119C1A.1, Y57A10A.31, ulp-2, set-14, ani-1, Y53F4B.9, smc-6, nefr-1, hcp-4, dgtr-1, lem-4, cpb-3, zif-1, gpd-1, F46B6.5, H04D03.2, R05H10.3, snpc-4,
ima-2, npp-10, zyg-12, nasp-2, spn-4, gon-4, T19B4.5, mre-11, wago-1, mbtr-1, efl-1, deps-1, sun-1, dnsn-1, rnp-8, pold-1, W04A8.6, rif-1.1, chk-1, xpf-1, act-2, top-2, R119.1, ccr-4, kin-4,
rcor-1, pqn-59, rsa-2, T07C4.3, C50F2.2, him-1, daf-18, C50B6.3, K09E3.7, F26G1.1, F33E11.3, C49F5.6, tim-1, par-3, isw-1, npp-8, sqv-5, hat-1, mei-1, mip-2, ari-1.4, pos-1, wee-1.3, npp-9, apr-1,
ifet-1, srgp-1, apx-1, hrde-1, ced-3, mcm-7, cdc-25.1, xnd-1, nos-1, Y48G1C.8, sumv-1, orc-4, mcm-2, Y77E11A.7, R04D3.3, dscc-1, samp-1, memi-2, cyk-4, dog-1, xpo-1, ztf-8, fsn-1, K12D12.5, zen-4
